hsa-miR-20a-3p
Homo sapiens, DIANA-TarBase v9

Targets supported by HITS-CLIP (656):
ABCB7, ABCC9, ABCD3, ABCF1, ABHD2, ABLIM1, ACACA, ACO2, ACTR3, ADAMTS9, ADGRL3, ADIPOR2, ADSS2, AFG2A, AFP, AHI1, AKAP10, AKAP12, AKAP6, AMOT, ANGPT2, ANK3, ANKHD1, ANKHD1-EIF4EBP3, ANKRD10,
ANKRD12, ANKRD18B, ANKRD50, ANKS1A, ANLN, ANXA7, AP1G1, AP1G2, AP2S1, APC, AQR, ARF3, ARF6, ARFGEF1, ARFGEF3, ARHGAP21, ARHGAP23, ARHGAP29, ARID1B, ARIH2, ARL6, ARL6IP1, ARPC2, ARPC5, ASAP1,
ASAP2, ASB1, ASIC1, ATG5, ATL1, ATP1A2, ATP5PF, ATP6V1A, ATP8A1, ATP8A2, ATRN, ATRNL1, ATRX, BAZ1A, BCAP29, BCAS3, BCLAF1, BMERB1, BRD10, BTAF1, BTBD10, C11orf87, C17orf75, C1orf21, C1QL3,
C2CD2, C6orf62, C9orf78, CAAP1, CACNB4, CADPS, CADPS2, CANX, CASK, CBLB, CCDC186, CCNT1, CCNT2, CCNY, CCP110, CCT2, CCT4, CD2AP, CDC14C, CDC37L1, CDC5L, CDK5RAP2, CELF1, CELF2, CEMIP2,
CERS6, CHD2, CHMP2B, CHST7, CILK1, CIT, CKAP5, CLASP2, CLINT1, CLIP3, CLIP4, CMIP, CNOT1, CNTNAP4, CNTNAP5, COL8A1, COPA, COPB1, COPS2, CPSF6, CRIM1, CSGALNACT1, CSNK1G3, CSTF2, CSTPP1,
CTCF, CTNNB1, CTTNBP2, CUL3, CUL4A, CUX1, CWC22, CXXC5, CYFIP2, CYLD, CYP24A1, CYRIB, DAP3, DARS2, DCAF6, DCK, DCLK1, DDB1, DDI2, DDIT4, DDX3Y, DENND6A, DHX36, DHX40, DHX9,
DIP2B, DNAJC13, DNMBP, DOCK9, DPYSL2, DUS4L-BCAP29, DYM, DYNC1H1, EEA1, EGLN1, EIF1AY, EIF2A, EIF2S3, EIF3J, ELAPOR2, EMC2, EML5, ENC1, ENOX1, ENSG00000255835, ENSG00000256566, ENSG00000258653, ENSG00000268173, ENSG00000272772, ENSG00000273398,
ENSG00000276418, ENSG00000282034, ENSG00000282278, ENSG00000283321, ENSG00000283761, ENSG00000283782, ENSG00000285708, ENSG00000285982, ENSG00000287856, ENSG00000289694, EPB41L3, EPHA7, EPHB1, ERAL1, ESF1, EXT1, EXTL2, EZH2, FANCI, FASTKD2, FAT3, FAU, FBXL4, FBXO30, FBXW7,
FCRLB, FEM1B, FEM1C, FEZ1, FGL2, FLNA, FOCAD, FOXP1, FUT8, FZD3, GABRB2, GALNT13, GALNT18, GAPVD1, GATAD2B, GCA, GEMIN5, GGA3, GLS, GMPS, GNAS, GOLGA4, GPHN, GPN1, GREB1L,
GRHL1, GRIA1, GRM3, GSPT2, GTF2A2, GTF2F1, GUCY1B1, HAT1, HCFC1, HCN1, HDAC9, HEATR5B, HECTD2, HEXD, HHIP, HIF1AN, HNRNPA3, HNRNPH3, HNRNPLL, HOMER1, HSD17B11, HSPA1B, HSPA2, HSPA4L, HSPD1,
HSPH1, HTATSF1, IDE, IFT57, IFT74, IGF2BP3, IL13RA1, IL1RAPL1, ING1, INHBB, INTS9, IPO5, IQGAP1, ITGA7, ITPRID2, ITSN1, IVD, KAT6B, KCNH7, KCTD6, KDM5C, KHDRBS3, KIAA0513, KIF2A, KIF3A,
KIF3C, KLHL23, KLHL27, KLHL9, KMT2B, KMT2C, KMT5B, KPNA4, L3MBTL2, LAMB2, LAMP5, LARP4B, LIN7C, LINGO2, LMNB1, LNPK, LPCAT3, LRP1, LRPPRC, LRRC41, LRRC7, LRRFIP1, MACO1, MACROD2, MAGEF1,
MAGI2, MAGI3, MAP4K4, MAP4K5, MAP7D2, MARCHF6, MASTL, MBNL1, MBNL2, MBTPS2, MCM3, MCM4, MDGA2, MED14, MEF2C, MEGF9, MGAT3, MICALL1, MLLT10, MLXIP, MN1, MON2, MOXD1, MPPED1, MRPL15,
MRPL42, MRPS28, MRPS30, MSANTD4, MSH6, MTA2, MTERF3, MTFMT, MTHFD1L, MTIF2, MTMR1, MTPN, MYH10, NAA15, NAB1, NAGK, NAP1L1, NAPB, NAV2, NBAS, NBEA, NCOA7, NDRG1, NDRG2, NDUFB10,
NDUFS4, NELL2, NEO1, NEUROD6, NFIA, NFYB, NFYC, NIPBL, NONO, NOP56, NOP9, NOVA1, NR4A3, NRCAM, NRIP1, NSA2, NSD3, NSMAF, NUP153, NUP160, OAT, ODF2, OLFM3, OTUD5, OXCT1,
P3R3URF-PIK3R3, PA2G4, PALS1, PAXBP1, PBRM1, PCDH7, PCDH9, PCDHGA2, PCGF2, PCGF3, PCMTD1, PCNX2, PDAP1, PDCD6IP, PDE1C, PDGFRA, PDK3, PDXK, PELP1, PFN2, PHB1, PHF3, PHGDH, PHIP, PHTF2,
PIK3R2, PIK3R3, PJA2, PKN2, PLCH1, PLEKHA3, PLEKHG1, PLOD2, PLXNA2, PLXNB2, PNISR, PNMA2, POFUT3, POGLUT3, POT1, POU6F1, PPM1A, PPM1E, PPP1CB, PPP2R5E, PPP3R1, PPP4R2, PPP6R2, PQBP1, PREX2,
PRKAA1, PRR14L, PRRC2B, PSD3, PSMB3, PSMD1, PTBP2, PTP4A1, PTPN14, PTPRF, PTPRG, PTPRO, PUM1, PURB, PYCR2, QSER1, RAB10, RAB6B, RAB7A, RABGAP1, RAD50, RAI14, RALGPS2, RANBP6, RANGAP1,
RAP1GDS1, RBFOX1, RBM4, RBX1, RC3H2, RCHY1, REEP1, RELN, RGPD6, RGPD8, RGS12, RHOT1, RIC1, RICTOR, RIMBP2, RND1, RNF130, RNF152, RNF207, RNF26, RNF40, ROCK1, ROCK2, RPAP3, RPL5,
RPRM, RRP36, RSRC2, RTL5, RTN4IP1, RTRAF, RYBP, RYR2, SAT1, SCFD1, SCOC, SCYL2, SEC24B, SEC31A, SEC62, SEL1L, SEMA5A, SERPINF1, SESTD1, SETD2, SETD5, SF3B6, SGCB, SHTN1, SIAH2,
SIK2, SIN3B, SIPA1L1, SIPA1L2, SLC1A3, SLC25A32, SLC27A1, SLC38A1, SLC6A1, SLC71A1, SLC9A6, SLK, SMAP1, SMARCAD1, SMC6, SMG1, SMG7, SMPD4, SMURF1, SND1, SNTG1, SOCS6, SOS2, SOX11, SOX4,
SPART, SPATA2, SPG7, SPIN1, SPOPL, SPRY1, SPTAN1, SRCAP, SREBF2, SRGAP1, SRGAP3, SRM, SSBP2, SSX2IP, ST8SIA2, STAG1, STAM, STAU1, STRAP, STT3B, STX17, STX4, SUCO, SV2A, SYNE1,
SYNE2, SYNGAP1, TAF10, TAGLN, TALDO1, TAOK1, TBC1D23, TBC1D8B, TBL1XR1, TCEAL4, TENM4, TENT4A, TET2, TFDP2, THAP12, TLE1, TLK2, TMED4, TMEM131L, TMEM150C, TMEM50A, TMEM9, TMPO, TNIK, TNKS,
TOMM20, TOP2B, TOR1AIP1, TP53INP2, TPI1, TPR, TRAM1L1, TRIM26, TRIO, TRIP12, TRPS1, TSC1, TTC21B, TYRO3, UBA2, UBAP2, UBC, UBE2B, UBE2E1, UBE2K, UBE2W, UBE3A, UBE4A, UBQLN2, UBR2,
UBR3, UGT8, UNC13B, UNC13C, UNC79, UNC80, UPF1, UQCRC2, UQCRFS1, UROS, USP32, USP45, USP46, USP47, USP6NL, USP9X, UTRN, UTY, UVSSA, VAT1L, VCAN, VIP, VPS13C, VPS35, WAPL,
WASHC4, WASL, WDFY3, WNK3, WWC3, XPO5, YWHAG, ZBTB10, ZBTB20, ZBTB4, ZBTB44, ZC3H7B, ZDHHC20, ZFHX3, ZFP36L1, ZFYVE21, ZIC5, ZNF106, ZNF134, ZNF184, ZNF236, ZNF25, ZNF281, ZNF396, ZNF410,
ZNF516, ZNF532, ZNF609, ZNF644, ZNRF2, ZSCAN16

Targets supported by HITS-CLIP, PAR-CLIP (96):
ADAM10 AFF4 AKAP11 APBB2 B4GAT1 BIRC6 CAND1 CDC42 CINP CLTC DCP2 DGKH DHX15 DICER1 DNAJC7 DOCK7 DYRK1A EIF4G2 FAT1 GSPT1 GTF2A1 HBP1 HERPUD1 HIPK1 HNRNPA2B1
KMT2D KPNA1 KPNB1 KRAS KTN1 LIN9 LOC128125822 MADD MAP1B MAP4 MCF2L MIER3 MMGT1 MYLIP NAA50 NCOA1 NCOA2 NCOA6 NCOR1 NF1 NUP155 NUP205 PAFAH1B2 PALM2AKAP2 PAPOLA
PAXIP1 PBX2 PGRMC2 PPIP5K2 PPP1R12A PPTC7 PTPN13 RAB3GAP2 RAB4A RAC1 RBM12 RCAN1 RGS17 RMND5A RORA SEC24A SEPTIN7 SH3GLB1 SIRT1 SKP1 SLC12A2 SMARCA5 SOCS5 SOS1 SPAG9
SRGN SRSF3 STRN3 SURF4 TBC1D15 TBPL1 TENT4B TIA1 TMTC3 TNFRSF21 UBP1 UBQLN1 USP33 USP34 USP38 ZCCHC2 ZFR ZMYM2 ZNF207 ZNF292 ZYX

Targets supported by HITS-CLIP, PAR-CLIP, qCLASH (2):
NFAT5 UBR4

Targets supported by Microarrays, Western Blot (1):
MGMT

Targets supported by PAR-CLIP (473):
GSS, DNTTIP2, DDX21, GXYLT1, QKI, CBX5, RRS1, PRPF40A, ACTR8, LIN52, KANSL1L, ZNF678, PRC1, DFFA, ZNF655, RFX5, RAF1, SMAD7, PICALM, PKM, FBXO7, RAB21, LYSMD2, DPP8, PSMB4,
CD63, BLOC1S5, ABHD13, ACYP1, MORC2, CDHR1, GATAD2A, ILK, ARL6IP6, CAB39, VAPB, WLS, VPS13A, SACS, OSBPL11, YY1, ENO1, BACH1, DNAJC15, ATP13A3, HIPK4, SMARCA2, GALNT3, UBE2G1, GIGYF1,
LONP2, SLIRP, BID, PGM3, PANK1, DCDC1, APOL6, GTF2H3, ECPAS, CNTLN, BRWD1, E2F1, SETD7, KLF9, ZNF791, CDC73, PDS5A, EPCAM, FASTKD5, CNBP, RTF1, TRIM71, DSG2, SYNRG, PCNA,
ZNF473, RNF111, INO80D, ABCF2, MTMR10, APP, XRN2, NOTCH2, RGS1, ZNF100, TLN2, SBNO1, DPH2, ZFAND1, TSLIG1, PTPN1, WAC, MAP3K15, ACSL4, KPNA3, SMARCE1, PPP2R3A, PCNX1, DLGAP1, LRFN4,
FUBP1, FSTL1, PBX3, MAPK1, RBM26, FSBP, GNAI3, TMEM9B, SOD1, FAM20B, VPS39, SFXN1, MON1B, DCTN5, EIF4A2, BRIX1, CDC20, NUFIP2, SS18, ELAPOR1, MAP3K2, RBPJ, MED13L, STK38, ZDHHC5,
LYSMD3, PURA, TTC7A, ECSIT, MBTD1, PTAR1, CDK6, KBTBD8, ESCO1, ILKAP, EPC1, AHSA1, BCL11A, AGER, TRAM1, ATG2B, APTX, ZKSCAN1, TM9SF3, CANT1, TPD52L2, H3-3B, ARHGEF2, SACK1B, TAOK3,
CPSF7, HIF1A, GPR107, OGT, GATC, POM121C, MATR3, ARRDC4, TLR10, CLEC2D, ZFX, RECK, MAPK6, SFT2D1, AKIRIN1, SPRED1, RPL38, TEDC2, MCOLN2, TAGLN2, VAMP7, ZC3H12C, TEAD1, RAPGEF2, RNF113A,
KDM3A, SHISA5, NDNF, FBXO28, TACC3, MEX3C, DHX32, SCAMP1, ZNF254, SRSF11, PLD2, TOB1, MIER1, SF3A1, YES1, KAT6A, DAPP1, ZNF770, U2AF2, ZSCAN29, VPS41, PSAT1, C6orf89, RO60, NOL4L,
VLDLR, ZNF597, MED12, USP15, RINT1, PUM2, KIAA1549L, ZNF484, ZMYM3, RC3H1, ANKRD44, TAX1BP1, RNF19A, PNN, ARFGEF2, MED7, ZBTB7A, MARCHF2, JADE1, NAXD, SAR1A, UBE2T, NOL9, PIM3, PARD6B,
PHKB, TP53INP1, SFPQ, STK4, AKIRIN2, HBS1L, GLYR1, LRP6, STAT3, F13A1, PCBP2, ADAM9, ELF2, CBLL1, FLI1, SEMA3A, NOTCH1, EMP3, TRAPPC6B, IER5, CNOT6, RPLP1, CYP1B1, NCK1, SF1,
SYNCRIP, BAZ1B, ATOSA, CD83, EIF3H, FBXL5, ZNF354B, WDR82, FBXO21, FBXO45, INTS10, ZNF217, RAB11FIP2, FBN2, ZFP36, VAPA, ITPR1, MTMR9, CYTH1, ZFP91, SPTBN1, EIF3M, RNF167, KDM5B, RPL15,
TET3, KIAA0040, NCOA3, TNRC6C, TMEM201, DNAJA1, PIK3R1, DAZAP2, RNF11, DKK1, SPTBN5, ASF1A, SMARCC2, COA7, SMC4, ZNF24, TMX3, IFNAR2, PRRG4, KIF22, HCFC2, PCNX3, NSUN4, LATS2, BABAM2,
H2BC3, GDI1, SIPA1L3, HNRNPA1, H4C3, POLR2G, GHITM, TBC1D14, ZNF121, TOPBP1, ZHX1, ZYG11A, ZNF92, BFAR, MYNN, ZBTB41, ZDHHC3, BPNT1, AP1S3, JPT2, ZNF778, PTPN4, CCND2, GMFB, NDFIP1,
LRRC8A, SIGMAR1, PIM1, NSUN3, TMEM41A, LIMK2, ARPP19, RASA1, LARP4, TBX15, FRY, CDK4, S100PBP, LMBR1, OAZ1, DESI2, SEC61A1, TMED5, KSR2, SNRPD3, HUWE1, UBB, ZNF300, CTBP2, NUCLEOLIN,
GLB1, ACTG1, ZNF41, CYP26A1, WDR33, VANGL1, MAT2B, TSC22D4, UBE2V2, ITSN2, WTAP, ANAPC16, ZBTB38, HSP90AA1, PDE4D, ARL6IP5, LSM14A, SDCBP, PRPF8, FAM168A, EIF5A2, SFN, WIZ, PPP6R1, FXR1,
ABHD17C, GCM2, ARF4, RNF4, HMGB2, ACTB, NFATC3, PCBP1, BPTF, TNFAIP3, BCL2L11, H2AZ2, ACVR1B, UBR5, KRCC1, DCP1A, WDR81, WASF1, ATP2B4, FERMT2, BMPR2, ENSG00000284292, ZEB1, HYCC2, ANKRD52,
GALNT1, PKNOX1, NSL1, FRS2, TCF4, DCAF15, KIAA0232, CDK5R1, PABPC4, GNPTAB, ZNF30, CALM2, HDIP1, TNRC6A, FAF2, MTERF1, STYX, HEXIM1, INIP, HMGA1, CRKL, KLHL20, PTER, SLC16A7, NBEAL2,
ZNF367, CCT8, NUAK2, CHM, RP2, SNX13, GOPC, AGPS, MORF4L1, ZBTB37, H4C4, SIX3, RPL23, SERTAD2, NF2, SHOC2, NKTR, HADHB, SRRM2, MCL1, LRRC4B, GAN, NAA30, ZNF462, PGAM5,
H1-4, NUP214, RRAGB, DCUN1D1, FLII, ZNF536, DIAPH1, NEK9, NARS1, ZNF618, SLC4A7, MASP2, URB2, ATP5F1A, HNRNPDL, IRF2BP2, SEC24C, DDX5, METTL14, ZBTB34, GEMIN4, APOL2, PIK3AP1

Targets supported by PAR-CLIP, qCLASH (3):
- CCND1 (cyclin D1)
- MDM2 (MDM2 proto-oncogene)
- MYC (MYC proto-oncogene, bHLH transcription factor)

Targets supported by qCLASH (8):
- USP10 (ubiquitin specific peptidase 10)
- AOX1 (aldehyde oxidase 1)
- USP3 (ubiquitin specific peptidase 3)
- ITPKB (inositol-trisphosphate 3-kinase B)
- RAB1A (RAB1A, member RAS oncogene family)
- CERT1 (ceramide transporter 1)
- RPS2 (ribosomal protein S2)
- YAP1 (Yes1 associated transcriptional regulator)
